microRNA set: CHRNA5
Species: Homo sapiens
Database: miEAA, NPInter mature

microRNAs (14):
- hsa-miR-100-3p
- hsa-miR-302b-3p
- hsa-miR-302c-3p
- hsa-miR-302d-3p
- hsa-miR-335-3p
- hsa-miR-4327
- hsa-miR-452-3p
- hsa-miR-485-3p
- hsa-miR-590-3p
- hsa-miR-607
- hsa-miR-615-3p
- hsa-miR-891b
- hsa-miR-9-3p
- hsa-miR-98-5p
